sporadic amyotrophic lateral sclerosis
Danio rerio, Alliance of Genome Resources disease annotations

An amyotrophic lateral sclerosis that is characterized by random occurance of ALS without any known cause or familial member with ALS.

Identifier: DOID:0080917
Parent terms: is a amyotrophic lateral sclerosis
Evidence codes: IEA electronic annotation

Associated genes (16):
- pcdh1a3 (protocadherin 1 alpha 3): implicated via orthology, IEA based on Pcdha9 (Mmu)
- pcdh1a4 (protocadherin 1 alpha 4): implicated via orthology, IEA based on Pcdha9 (Mmu)
- pcdh1a6 (protocadherin 1 alpha 6): implicated via orthology, IEA based on Pcdha9 (Mmu)
- pcdh2a10 (protocadherin 2 alpha 10): implicated via orthology, IEA based on Pcdha9 (Mmu)
- pcdh2a22 (protocadherin 2 alpha 22): implicated via orthology, IEA based on Pcdha9 (Mmu)
- pcdh2a26 (protocadherin 2 alpha 26): implicated via orthology, IEA based on Pcdha9 (Mmu)
- pcdh2a27 (protocadherin 2 alpha 27): implicated via orthology, IEA based on Pcdha9 (Mmu)
- pcdh2a28 (protocadherin 2 alpha 28): implicated via orthology, IEA based on Pcdha9 (Mmu)
- pcdh2a29 (protocadherin 2 alpha 29): implicated via orthology, IEA based on Pcdha9 (Mmu)
- pcdh2a30 (protocadherin 2 alpha 30): implicated via orthology, IEA based on Pcdha9 (Mmu)
- pcdh2a31 (protocadherin 2 alpha 31): implicated via orthology, IEA based on Pcdha9 (Mmu)
- pcdh2a32 (protocadherin 2 alpha 32): implicated via orthology, IEA based on Pcdha9 (Mmu)
- pcdh2a33 (protocadherin 2 alpha 33): implicated via orthology, IEA based on Pcdha9 (Mmu)
- pcdh2a34 (protocadherin 2 alpha 34): implicated via orthology, IEA based on Pcdha9 (Mmu)
- pcdh2a36 (protocadherin 2 alpha 36): implicated via orthology, IEA based on Pcdha9 (Mmu)
- pcdh2a8 (protocadherin 2 alpha 8): implicated via orthology, IEA based on Pcdha9 (Mmu)
